# 11-cis-retinol dehydrogenase (NADP+) activity

Organism: Macaca mulatta
Source: Gene Ontology annotations
Aspect: molecular function
Evidence codes: IBA biological aspect of ancestor

Catalysis of the reaction: 11-cis-retinol + NADP+ = 11-cis-retinal + NADPH + H+.

Genes annotated directly (1):
- RDH12 (retinol dehydrogenase 12): enables, IBA

Identifier: GO:0102354
Parent terms: is a alcohol dehydrogenase (NADP+) activity
